hematologic cancer
Xenopus tropicalis, Alliance of Genome Resources disease annotations

An organ system cancer located in the hematological system that is characterized by uncontrolled cellular proliferation in blood, bone marrow and lymph nodes.

Identifier: DOID:2531
Synonyms: blood cancer; hematological malignancies; hematological malignancy; hematological tumors; hematologic malignancies; hematologic malignancy
Parent terms: is a organ system cancer; is a Hematologic Neoplasms
Child terms with annotated genes: lymphoma (374); leukemia (407); bone marrow cancer (261); central nervous system hematologic cancer (4); myeloid sarcoma (3)
Further genes annotated only to more specific terms: 550
Evidence codes: IEA electronic annotation

Associated genes (18):
- cux1 (cut like homeobox 1): implicated via orthology, IEA based on ct (Dme)
- cux2 (cut like homeobox 2): implicated via orthology, IEA based on ct (Dme)
- dll1 (delta-like 1): implicated via orthology, IEA based on Delta (Dme)
- dll3 (delta like canonical Notch ligand 3): implicated via orthology, IEA based on Delta (Dme)
- dll4 (delta-like 4): implicated via orthology, IEA based on Delta (Dme)
- jak1 (Janus kinase 1 (a protein tyrosine kinase)): implicated via orthology, IEA based on hop (Dme)
- jak2 (Janus kinase 2 (a protein tyrosine kinase)): implicated via orthology, IEA based on hop (Dme)
- jak3 (Janus kinase 3 (a protein tyrosine kinase, leukocyte)): implicated via orthology, IEA based on hop (Dme)
- pias1 (protein inhibitor of activated STAT 1): implicated via orthology, IEA based on Su(var)2-10 (Dme)
- pias2 (protein inhibitor of activated STAT 2): implicated via orthology, IEA based on Su(var)2-10 (Dme)
- pias3 (protein inhibitor of activated STAT 3): implicated via orthology, IEA based on Su(var)2-10 (Dme)
- pias4 (protein inhibitor of activated STAT 4): implicated via orthology, IEA based on Su(var)2-10 (Dme)
- sae1 (SUMO1 activating enzyme subunit 1): implicated via orthology, IEA based on Aos1 (Dme)
- slc19a1 (solute carrier family 19 (folate transporter), member 1): implicated via orthology, IEA based on SLC19A1 (Hsa)
- tp53 (tumor protein p53): implicated via orthology, IEA based on TP53 (Hsa)
- tyk2 (tyrosine kinase 2): implicated via orthology, IEA based on hop (Dme)
- uba2 (ubiquitin like modifier activating enzyme 2): implicated via orthology, IEA based on Uba2 (Dme)
- ube2i (ubiquitin conjugating enzyme E2 I): implicated via orthology, IEA based on lwr (Dme)
